1-(3,5-dichloro-2,6-dihydroxy-4-methoxyphenyl)hexan-1-one metabolic process
Dictyostelium discoideum, Gene Ontology annotations

The chemical reactions and pathways involving 1-(3,5-dichloro-2,6-dihydroxy-4-methoxyphenyl)hexan-1-one, also known as DIF-1, differentiation-inducing factor-1. DIF-1 is a secreted chlorinated molecule that controls cell fate during development of Dictyostelium cells.

Identifier: GO:0031147
Synonyms: 1-(3,5-dichloro-2,6-dihydroxy-4-methoxyphenyl)hexan-1-one metabolism; DIF-1 metabolic process; DIF-1 metabolism
Parent terms: is a phenol-containing compound metabolic process; is a ketone metabolic process; is a benzene-containing compound metabolic process; is a organohalogen metabolic process
Child terms with annotated genes: DIF-1 biosynthetic process (2)
Aspect: biological process
Evidence codes: IDA direct assay

Genes annotated directly (1):
- DDB_G0293840 (hypothetical protein): involved in, IDA PMID:1521542

Further genes annotated to more specific terms (2):
- dmtA (O-methyltransferase family 2 protein)
- stlB (beta-ketoacyl synthase family protein)
